GO term: Rac protein signal transduction
Species: Sus scrofa
Database: Gene Ontology annotations
Description: An intracellular signaling cassette in which a small monomeric GTPase of the Rac subfamily relays a signal.
Identifier: GO:0016601
Synonyms: Rac mediated signal transduction
Parent terms: is a small GTPase-mediated signal transduction
Aspect: biological process
Evidence codes: IBA biological aspect of ancestor; IEA electronic annotation; ISS sequence or structural similarity

Genes annotated directly (4):
- AIF1 (allograft inflammatory factor 1): involved in, ISS
- GARRE1 (granule associated Rac and RHOG effector 1): involved in, IBA; IEA
- NISCH (nischarin): involved in, IBA
- RAC3 (Rac family small GTPase 3): involved in, IBA

Genes annotated directly: involved in, IEA (8):
TIAM1, BRK1, CDH13, EPS8, DOCK5, FARP1, CYFIP1, NCKAP1
